DAB2IP
Homo sapiens, Harmonizome dataset Pathway Commons Protein-Protein Interactions

DAB2 interacting protein. DAB2IP is a Ras (MIM 190020) GTPase-activating protein (GAP) that acts as a tumor suppressor. The DAB2IP gene is inactivated by methylation in prostate and breast cancers (Yano et al., 2005 [PubMed 15386433]).[supplied by OMIM, May 2010] (NCBI Entrez Gene Database, 153090)

Link: http://www.ncbi.nlm.nih.gov/gene/153090
Set type: interacting protein
Association: protein-protein associations from low-throughput or high-throughput protein-protein interaction data
Measurement: association by data aggregation

Genes (40):
- AKT1 (AKT serine/threonine kinase 1)
- AKT2 (AKT serine/threonine kinase 2)
- AKT3 (AKT serine/threonine kinase 3)
- AXIN1 (axin 1)
- BIRC3 (baculoviral IAP repeat containing 3)
- CUL1 (cullin 1)
- CUL4A (cullin 4A)
- DAB1 (DAB adaptor protein 1)
- DAB2 (DAB adaptor protein 2)
- FBXW7 (F-box and WD repeat domain containing 7)
- GSK3B (glycogen synthase kinase 3 beta)
- HRAS (HRas proto-oncogene, GTPase)
- MAP3K5 (mitogen-activated protein kinase kinase kinase 5)
- MRAS (muscle RAS oncogene homolog)
- NRAS (NRAS proto-oncogene, GTPase)
- PIK3R1 (phosphoinositide-3-kinase regulatory subunit 1)
- PRKCA (protein kinase C alpha)
- PRKCB (protein kinase C beta)
- PRKCD (protein kinase C delta)
- PRKCE (protein kinase C epsilon)
- PRKCG (protein kinase C gamma)
- PRKCH (protein kinase C eta)
- PRKCI (protein kinase C iota)
- PRKCQ (protein kinase C theta)
- PRKCZ (protein kinase C zeta)
- PRKD1 (protein kinase D1)
- PRKD2 (protein kinase D2)
- PRKD3 (protein kinase D3)
- RBX1 (ring-box 1)
- RIPK1 (receptor interacting serine/threonine kinase 1)
- RRAS (RAS related)
- RRAS2 (RAS related 2)
- SKP1 (S-phase kinase associated protein 1)
- TNFRSF1A (TNF receptor superfamily member 1A)
- TP53 (tumor protein p53)
- TP63 (tumor protein p63)
- TP73 (tumor protein p73)
- TRADD (TNFRSF1A associated via death domain)
- TRAF2 (TNF receptor associated factor 2)
- YWHAQ (tyrosine 3-monooxygenase/tryptophan 5-monooxygenase activation protein theta)
